Set: GOBP_TRANS_SYNAPTIC_SIGNALING_BY_TRANS_SYNAPTIC_COMPLEX_MODULATING_SYNAPTIC_TRANSMISSION
Species: Homo sapiens
Database: MSigDB 2026.2.Hs, GO biological process
Description: trans-synaptic signaling by trans-synaptic complex, modulating synaptic transmission
Exact source: GO:0099557

Members (9):
- NRXN1 (neurexin 1)
- CBLN2 (cerebellin 2 precursor)
- CBLN1 (cerebellin 1 precursor)
- GRID1 (glutamate ionotropic receptor delta type subunit 1)
- NRXN3 (neurexin 3)
- GRID2 (glutamate ionotropic receptor delta type subunit 2)
- EFNB3 (ephrin B3)
- CBLN4 (cerebellin 4 precursor)
- CBLN3 (cerebellin 3 precursor)
